Organism: Homo sapiens
Source: Enrichr library BioPlex 2017
Set type: proteins that physically interact with the named protein or belong to its complex
Resource: http://bioplex.hms.harvard.edu/

Genes (12):
AP5B1, ATG7, DMWD, DSTYK, KDM5C, MSTO1, PER1, RECQL4, SEC23IP, TBL3, UBA6, WRAP53

Set: ARHGAP25
